Disease: hereditary folate malabsorption
Species: Homo sapiens
Database: GenCC gene-disease validity submissions
Identifier: MONDO:0009238

Genes (1):
- SLC46A1 (solute carrier family 46 member 1): strong (autosomal recessive, Ambry Genetics); strong (autosomal recessive, Labcorp Genetics (formerly Invitae)) PMID:17446347 PMID:20301716; supportive (autosomal recessive, Orphanet); strong (autosomal recessive, PanelApp Australia) PMID:17129779 PMID:17446347; 2 more
